negative regulation of complement-dependent cytotoxicity (GO:1903660)
Homo sapiens, miEAA, GO Annotations indirect mature

microRNAs (11):
hsa-let-7d-5p, hsa-let-7f-5p, hsa-let-7g-5p, hsa-let-7i-5p, hsa-miR-183-5p, hsa-miR-24-3p, hsa-miR-335-5p, hsa-miR-340-5p, hsa-miR-429, hsa-miR-503-3p, hsa-miR-98-5p
